CTCF_fibroblast of gingiva_hg19_1
Homo sapiens, Harmonizome dataset ENCODE Transcription Factor Binding Site Profiles

Set type: transcription factor binding site profile
Association: gene-transcription factor binding site profile associations by binding of transcription factor near transcription start site of gene in cell line
Measurement: transcription factor DNA-binding by ChIP-seq

Genes (2163):
CCDC15, BCL11A, CCR1, CTPS1, ACTC1, ARPP19, CELSR1, CTCFL, FAM241B, CAMTA2, APOBEC1, DAG1, B3GAT3, DGCR2, AASDH, ARRB1, CAAP1, CHCT1, ABI3BP, CHRDL2, ACRV1, CMTR1, ACBD6, CPEB3, AIRE,
CCDC163, DKK1, CCDC149, CREBBP, ATXN7L1, CAPN5, CLUHP3, AGBL5, BICDL3P, ADRA2A, DNAH10, CDC42EP4, AXIN1, HDHD5-AS1, ACADVL, CDH2, BTBD1, CEMIP, DEFB132, BYSL, ABHD5, C1orf35, BMPER, CYREN, BRAT1,
CBY3, DIAPH1, CNOT4, BCL2L10, A4GALT, CKLF-CMTM1, ANKRD18B, CLTB, CLK4, DDX21, B4GALT5, DLEU1, CPS1-IT1, PJVK, C1QL2, CMPK2, CHKB-CPT1B, ACVR1C, ABCC4, BAG1, ATF6, AAGAB, CHAC1, ANKFY1, CACHD1,
CDR2L, ARHGAP23, BCL2, COMMD7, CES4A, BTN2A3P, ALG6, CCDC71L, ADGRL1, ARL6IP1, CSRNP3, TMEM268, ATP6V1G2, DDR2, ACAP3, DGAT2, ANG, CCDC150, BTF3, BANP, CHD2, C1orf52, COL9A2, CDK13, ABLIM3,
BBS10, CYP27B1, COX6B1, ARID1A, CATSPER4, CASP7, ADD2, APOBEC4, BCL7A, BMPR2, COQ10A, ALAD, CEP135, AKAP8L, CREB1, CPSF3, CCNP, CFAP210, ABHD6, CCNO, CDC14A, ATP1B3, DDX52, CIROZ, ACSM1,
BET1, ANAPC11, DENND6B, CSDE1, ACTB, AHSA2P, CKAP2, ACSF2, ASAP1, ASF1A, ANKRD30BL, DCTN6, ALDH3A2, BTG2, BARD1, CEP162, AKR1A1, CCDC8, ANKRD42, BMERB1, CRIP1, ATG3, ADIRF, BRCA1, CYB5R4,
BLOC1S5, DDX31, CDC40, BCS1L, ALS2CL, CIRBP, AGBL3, CFAP20, C9orf72, CNOT10, CXCL12, ATP5PF, CNOT6L, C14orf132, BLM, CANX, CPN2, DMAC2L, CAMTA1, BRD7, CBS, DDX46, CTH, AXDND1, ASXL2,
BRF2, AP5S1, CDA, CCS, CSHL1, CHCHD6, CDC20, BNIP3L, SPACDR, CNPY3, TSPOAP1, AAMDC, ALCAM, CARNMT1, ATF7IP, CHCHD4, CDC14B, C1QL3, DHX35, CCDC88B, CCNG2, DHODH, CHMP1B, ARIH1, COX14,
ATP6V0E1, CHN1, ACAP2, COL13A1, BDKRB1, CNTLN, BRI3BP, CDK5, C8orf48, FAAP20, B3GNT2, CHEK1, ABCA2, ASAP2, CABLES2, APBB1, ADGRB3, ALDH9A1, CORIN, AP3M1, CHEK2, CYP7B1, CHRM1, CD209, DDX55,
DDIT4, CACUL1, ADPRS, BAIAP2, CDK3, CFAP300, ATL3, DBI, DCUN1D5, DHRS3, C1orf220, CTSK, CCER1, CUTA, ADAR, ASNS, CEP70, ADM5, CSPP1, CCDC13, AIRIM, BAG5, ACTRT3, CD6, BOLA3,
CDH24, DCLRE1A, DENND3, BACE1, CTR9, LINC02210, DDB1, CYP26A1, CDKN1B, ANO1, PAK6-AS1, ACVR2A, DCAF7, DDAH2, CBL, AFTPH, CEP85, ASTE1, DIP2B, CDK11B, CADPS2, ATP6V0D1, TEDC1, CCDC171, ACBD4,
CSMD3, ARF1, CXADR, ANKEF1, BRSK2, COPS4, CDK5RAP3, C8orf34, CASP6, ARSK, AHSG, ATAD2B, ANKHD1, BRWD1-AS1, ADAMTS12, C16orf86, DHX8, CPED1, COA8, API5, CRLF3, DENND4B, CD83, ACOT11, DHCR24,
ANGEL1, CMTM4, ALG11, CCDC77, ATP10D, CCBE1, MICOS13, ASGR1, TRAPPC14, CACNB2, COQ4, CAPN1, CEL, ARK2N, LINC02875, CDK10, ADHFE1, CD63, GRK2, BMP2, ACAA1, CFL1P1, ACADSB, DLX6, CRYAA,
ADGRG3, AHSA1, MISO1, COPS7B, ANKRD53, ANKMY1, CDK6, ANK3, KCNJ5-AS1, CTSC, ACCS, DENND1A, ACTN3, ACD, CNPPD1, ARPC4-TTLL3, ARID1B, AAMP, DBP, B4GALNT1, CEBPG, CDC123, ADAMTS18, CSNK1G2, AGAP1,
B3GALT6, COX20, CPNE4, BTG1, CDK11A, BATF2, ACAT1, ANAPC7, ANKRD52, AMIGO3, C1orf50, CHD9, DMAC2, BCKDHB, AIG1, COL1A1, ACTR1B, CDC16, BZW1, ARHGEF7, CTBS, BNIP1, C6orf89, CCDC106, AQR,
ACSS3, C2orf81, LINC02902, ATP5PB, BATF3, C9orf40, ADORA2B, ARF6, CDHR2, CPSF4, ARSJ, BBIP1, CENPP, ACYP1, AMZ1, CMTM8, DLX1, AGFG1, CPS1, CD14, CFAP61, ASNSD1, CCDC73, C1RL-AS1, CITED1,
ATXN1, ABCE1, ATP5MC3, CD160, ATOH7, ARHGEF1, ANGEL2, ABHD14A, ABHD15, BRAF, BASP1, CPE, BRPF1, C4orf46, CPNE2, ANKRD65, C1QL4, BCL7C, SAXO5, CD96, DEPTOR, BLID, DDX18, CDV3, ALDH1A2,
CDKN2B-AS1, DEPDC4, CFD, ATRNL1, ANKRD13B, ALX1, CCN2, CASKIN2, ANO8, ADAMTSL4, ALOX12P2, CYP26B1, CCDC92, ATF1, ANKRD13D, MRNIP, ADAMTS16, ADRA2C, COMMD8, DDX20, ARL9, C19orf73, ATP5F1D, CBX4, ASB6,
CCDC127, MAIP1, ARID4B, CEACAM5, ADAMTS17, CEP57, CPT1C, CDC37, BCL6B, DDX17, BAZ2A, CASP10, CLIC4, CTSD, COL12A1, C11orf71, CT45A1, ASB3, CCDC124, DAAM2, CCDC142, ADRA2B, CENPM, DIDO1, BTD,
ATP5MG, COG6, BDNF-AS, CKS2, CCSAP, ADSS1, CERT1, DEK, ARPC5L, CTNNAL1, SNHG32, CRTC2, CCDC144NL, BORCS6, CDKN2A-AS1, CCNT1, AKR1B15, CYP1A1, DCP1B, DENND1C, DACT1, CD72, ANKRD36, COLCA1, CCDC7,
ANGPT1, CYP1B1, DDX27, CFAP206, CDH13, ALG3, CARM1, CERCAM, ACTR3B, CLIP3, C9orf78, ADGRA3, YJU2, ACVR1, AFMID, ATAD1, CPA1, C2CD4A, DICER1, ABHD8, ATXN7L3B, ARC, CCDC107, DECR1, SMIM29,
ARHGAP4, ARID2, CBFB, ARL3, C8orf58, DEF8, AANAT, ABCB9, DDX50, AGRN, RAB5IF, C6orf120, DLG5, CXorf38, ABCA1, C4orf33, CXXC1, COX7A2L, HAPSTR1, BTBD7, CTTNBP2, DIRAS2, DFFB, CERS5, CSAD,
CT62, CENPS-CORT, DLK2, CLCNKB, ATOH8, B4GALT7, CLINT1, CHST2, FAM194C, CDC73, ANTXR2, CTNND1, ARHGEF11, CNPY1, CNNM4, DHRS11, CTRL, AK9, ANKAR, CC2D1B, DET1, APEH, BTG4, ARHGAP19-SLIT1, APOA5,
CSTB, CYB561D2, CCNJ, BCL2L1, BIRC3, CRYBB2P1, ARHGEF16, ARPC1A, ARL6IP4, CKAP5, ALOXE3, AMN1, ATP2A2, TOP6BL, BCO2, ANAPC5, CTDSPL, AP5M1, BMF, B3GALT5-AS1, CTNNBL1, AQP11, ARSD, COMMD6, EMSY,
AK3, COL20A1, DCAF5, CHMP6, CDRT15P3, ABHD14A-ACY1, COPZ2, CYP3A7, DDX6, AASS, CTIF, ASIC1, COA5, ACTR6, CRIM1, MAPDA, ARHGAP12, CUL4A, BHLHE40, APLF, C11orf58, IFT38, CHMP4A, CLN3, CNPY2,
B3GALT4, ARMCX5, ABR, ACTL10, CAPZA1, ATP6V0B, ABCB8, DCAF13, ARHGEF18, CSF1, CCNYL1, CFAP97D1, ARHGAP10, MOSMO, BLVRB, CHSY3, DLG3, CLPB, BRWD3, DEGS1, ABCC5, ANKRD20A4P, C20orf203, ABHD4, CPT1B,
CMTM7, CNKSR3, ATXN2L, CABCOCO1, CLIC6, CCDC6, ABI2, ATP6AP1, DDN, CCDC66, CDK5RAP1, C2CD3, ADGRG6, CEP57L1, CLDN6, C9, ABHD14B, DICER1-AS1, TLE5, CCDC178, C17orf75, BAG3, CTCF, AGMO, LINC02908,
CCR10, CSNK1A1, CISD3, CDKN3, DNAAF2, ADGRA2, BAHCC1, ADCK5, DGKA, AKT1, DDX60, ADAMTS4, CITED2, DDX5, ADISSP, CCNF, COG8, CPXM2, SNHG28, BCL7B, AZIN1, ANO9, CEACAM8, CDADC1, ADAM9,
ATG4B, CAPNS1, ATL1, CACYBP, AKAP12, DKK2, ATF7, BTN2A2, CDC42BPG, DDHD2, CD164, ANAPC1, CFAP126, DARS2, CEP19, COLEC11, CA9, DHX36, CIB1, CYTL1, ADGRB2, CD2AP, POLR1G, ADK, CCDC69,
CNEP1R1, DECR2, CEP120, BANF1, CYP20A1, CROT, B4GALT6, BPI, BSPRY, CTNNA2, AOC2, CAPRIN2, NICOL1, AP2A2, ANKK1, ATP11A, CELSR3, AGPS, CD55, COCH, CARD9, CEBPB, AP1G2, CFAP68, ATP6V0E2,
BLOC1S2, COL15A1, BMPR1B, ARL2BP, AEN, COL27A1, B9D1, DDHD1, DLL3, INTS6L, CCDC159, ADGRL2, ADCK1, CFAP299, BCR, CNPY4, CCDC97, COPZ1, CCDC39, C4orf36, COQ2, SLF1, CTC1, COA1, DNAH7,
ARG2, DHRS4L1, BCL2L13, AAAS, C1S, ANAPC16, CIDEB, ALG2, ALMS1, PRMT2IP, ANKRD10, CHRNA7, DIAPH2, CBX2, B3GALNT1, CHKB, CPNE5, CC2D2B, ARMCX5-GPRASP2, ARHGAP20, CDH6, ATG101, ATXN7L3, AJM1, BEST4,
C1orf56, EPOP, BICD2, ABCB6, CABP1, CPEB1, MIX23, CPAP, RIGI, CLYBL, ANKRD50, ADNP, CDAN1, BAP1, ARHGAP27, CADM2, DENR, ATP6V1D, ATL2, ASCL2, C6orf132, DHX34, CNTNAP5, DAB2, AP1S3,
DDX42, AP2M1, DAD1, CHRAC1, ASTL, BDH2, ACIN1, MTRES1, CCDC110, ALS2, DLX2, CAP2, NAXD, CDKN1C, CAMK2N1, ATG12, ADAMTSL5, ARL6IP6, BRI3, BMP1, AIPL1, CA14, DLG4, ARL1, APOLD1,
ANXA4, ALK, CDK20, CDKN2AIP, CEP76, CLSTN1, APOO, CORO1C, ADCY4, C1orf115, CCL27, DGKH, HROB, ALDH7A1, BTN2A1, ADA, APOM, DENND1B, C1orf54, CRY1, POPDC1, CIAO1, DISC1, CATSPERT, CREG2,
ARID5A, BTC, C2orf68, C22orf23, CLCN3, CBX3P2, BCAR3, CYS1, ANKRD46, ATP5F1A, CGRRF1, ADCY5, COLGALT1, CAPN10, CDK8, VPS35L, ABCD4, CCND1, ARID5B, ADAMTS19, DNAJA3, B3GNT8, BRD4, BCRP2, BOLL,
BIK, BNC2, BNIP3, DAPK1, CPSF7, ARHGAP22, AFP, ABTB2, APBB1IP, CPNE8, BOLA3-DT, DMD, ZFTRAF1, CCT2, DAGLB, DCAF12, BICC1, A2ML1, C19orf48P, COQ6, CCDC88C, AKIRIN2, ACTG1, CRCP, AGMAT,
CUX1, C21orf58, CECR3, ABHD17C, BPHL, ASPHD1, ALG5, ACSS2, DMTN, BCAM, CHST11, CFDP1, C5orf22, DDX60L, CYB5R1, ABCD1, ALG10, ALG10B, AR, BRWD1, ATG2A, ADAM11, APOBEC3F, ADPGK, DHX29,
CD59, COL8A2, MTNAP1, INAVA, ARMC5, BAZ1B, CREB3L1, CEP152, DHRS4-AS1, CAPSL, AHNAK, ADCYAP1, DCLRE1B, ACBD3, COQ10B, KNL1, CCDC93, ARL4C, CHST12, ABT1, APH1B, CMPK1, BRD8, DDI2, ATP1A1,
DHRS7B, DGKD, ANKS6, ABCF2, COX11, ADPRM, CTNNB1, CATSPERG, AP2A1, ARSB, ANKLE1, ALDH16A1, CUL7, COG3, ACTL8, C1orf122, MTRFR, CHAF1A, DIO3, LINC02716, CCDC63, CIMIP5, DNAI7, CRYBB3, CCDC85B,
CCNI2, CDC7, CTDP1, ARMCX3, CDK9, AADACL4, LINC01621, ARFGEF2, UQCC4, CCDC85A, ADCY2, C12orf56, C19orf44, CXorf66, CASC2, AGO4, CTNNA3, BIN1, ANXA2P2, DNAJB6, BARX2, CDON, COL16A1, CCDC175, CIRBP-AS1,
CT45A6, DHRS4, DEAF1, CILP, C17orf107, ADAMTS1, ATP9B, DNAJA4, DEFB123, BCAP29, CPQ, BCAS4, DCUN1D4, CWF19L2, CHMP5, DDAH1, APOL5, ABL1, AKAP7, ALPL, COX6C, CD276, APP, ADRB2, COL26A1,
CUTC, ATG5, ANKRD44, APBA1, ANKRD2, APAF1, CFAP97, ARHGAP26, CAMK1D, CHSY1, CKS1B, ADAM12, BTBD2, CCDC85C, ABHD18, CAMK2D, DCLRE1C, DBF4, COL6A4P1, AKR7A2P1, RBIS, CHD3, AGPAT2, ARL6IP5, AP4B1,
ARL15, AIP, CDC34, C3orf49, ANKRD26, AUP1, CELF1, CFL1, CHD1L, EPCIP-AS1, CD22, ANKRD28, APC, CKLF, RTL10, ATG13, ACAD8, CFAP52, WHRN, BCAP31, COPG2, BTBD17, ADAM32, BRAP, CORO7,
MYG1, COXFA4L3, DCTN2, CHCHD5, CBLN2, CHLSN, YWHAH-AS1, ALKBH2, DIPK2A, ACOT13, AVPR1A, AKAP5, FAAP100, ARHGAP5, CALR, COL22A1, ACBD5, CFAP410, DIS3, C1RL, ATP13A1, DHTKD1, ASAH1, DHRS12, ANXA11,
BAZ2B, BEX1, EOLA2, COL8A1, ATXN1L, COL2A1, ADAMTS15, DCLK2, CMAHP, ACYP2, DCC, DAPK3, ANKRD13C, BIVM, CRYBG1, COBLL1, CNOT7, CYSTM1, CNST, ARID4A, CGN, ADAM30, ADRA1D, COPA, HDHD5,
AADAT, CCNJL, ARIH2, C3orf62, COG1, GON7, FMC1, CTDNEP1, LIAT1, ZNF22-AS1, BEND3, ARL6, ATP7A, ADAM10, AHI1, BRMS1, CD274, AVPR1B, CTPS2, DEPDC5, DENND5A, ODAPH, CSTF3, ANKRD31, ANAPC15,
ABHD3, CENPL, CLSTN2, C1orf94, CLDN1, CREB5, BACH2, CXCL5, CALCRL, SPMIP4, CDH4, AFG3L2, COL4A1, ARHGDIA, ATM, AAA1, COIL, TEX55, PALM2AKAP2, ARHGAP5-AS1, CDCA4, AVIL, DDX24, CAPN15, ARHGAP40,
CCDC134, C1GALT1C1, CREB3L4, AATF, CD38, C9orf50, ASB9P1, ANKRD18A, COLEC12, CAPZA2, CCZ1B, DDOST, CCAR1, CHST7, CLCF1, ANKRD19P, CUL5, CBR1, AMER1, CLDN2, B3GNT9, DAAM1, C14orf119, C1QBP, BPIFA2,
CFAP95, C3orf70, BCL2L11, ARPC4, DMAP1, ASCC1, CNTD1, CERS1, ARHGEF2, CASP9, ADAMTSL2, CR2, ARF4, ANAPC13, CACNB3, AMPD3, ADRB3, AGO2, ABCB10, CHRNA5, ALKBH5, ARFIP1, BAHD1, ATIC, AMOTL1,
GOLM2, AKR1B1, DGKE, PGCKA1, ACER3, BDP1, CEP63, ASB1, AFAP1, ASB8, CFAP276, CBX3, CFAP58, CNOT2, CYB561, COX6A1, CYTH4, ABCB7, CCDC144BP, C1orf174, CHAC2, AGAP11, ADAMTS8, ACAD11, CITED4,
CGB7, DEPDC7, BBS9, COL19A1, ACTL6A, ANKS1A, BEND6, CDC37L1, CCDC28B, PRXL2C, ANAPC10, AFF1, BAIAP2L1, CMIP, CCDC47, AP3M2, ADAMTS3, CEBPA, C1GALT1, ACO1, ABCC10, AHCY, CYTH3, CDCA8, CHCHD7,
DLEC1, COL5A1, BICDL1, ACAD10, APOB, ALDH6A1, CDK17, APOBEC3C, COX7B, ASF1B, CCT3, CYP26C1, BOC, CLDN23, RRM2, CTBP1, ARHGAP29, CACNA1S, CIMIP2C, ALG1L1P, CCDC180, C22orf46P, CDC42SE1, CENPV, ACP2,
AOX1, CAPN7, CDH23, ALKBH4, BICDL2, CLTA, CARD6, CBLC, CSK, CDC20B, AZI2, C1QC, ATP5F1E, BBS4, CYP2A6, CLMB, ARMH1, NCBP3, ARHGEF39, CADPS, CCNE2, BIRC2, C9orf163, C3orf80, AXIN2,
CRACR2A, CDC42EP1, ANKRD11, CTNNA1, MIR1915HG, CLIP1, ANKRD20A5P, CADM1, BPGM, ACLY, CNTROB, ANKRD9, ANKRD36B, ARL4A, ACADM, CCDC43, AGTPBP1, ATP7B, SOFU1, BRMS1L, CRYBA2, INTS15, CELF5, CENPB, ATG7,
BBS5, CAMK4, ATP6V1B2, CCDC102A, CD58, DIRAS3, ACP6, CSRP2, DEPP1, BAG2, TMEM266, BUB1, TMEM250, ANKH, ARV1, CASP8, CAND1, DNAAF5, COL11A1, ANO3, CRYZ, DLEU2, ADAMTS10, CLASRP, DDA1,
AGPAT5, CFAP184, CCDC83, ARHGEF3, CDC42EP2, CXCL3, CRNDE, ARHGEF40, BMP4, DLL4, CFAP36, BNIP2, CHGB, CHMP2A, CDIP1, CCDC38, AMIGO2, ACY1, DDIAS, ABHD13, CDKN2A, ATP6V1A, CLTCL1, BCLAF1, ATMIN,
BRIX1, ADAMTS9, ALDH5A1, COL23A1, DCLK3, ANKRD63, FIMP1, ANAPC2, DCTN1, AP1S2, BCCIP, CREM, APOBEC3B, CRIPT, AMFR, CMTM3, CALR3, COPE, CCDC34, COPRS, CGB1, BACE2, ARHGAP11A, CPNE1, ANO6,
CNTNAP2, UTP25, BANK1, CAMKK2, CHRNA3, AZGP1P1, CWC27, CETN3, CDH22, APRT, CASC15, CYC1, B4GALT4, CYP2R1, POPDC1-AS1, SLC49A4, DAGLA, ATP6V0CP3, DCP2, AKAP8, LINC03042, ATP5MJ, DNAAF9, ARSA, CAPN2,
ANXA7, GPAT4, CTDSP2, C10orf88, ATP2A3, CCNT2, COX8A, ANKRD34A, CEP350, APOL2, CHP1, ANP32B, COMMD2, AARD, ASPA, CCDC88A, BOD1L1, CTDSP1, BPTF, DMC1, ADAM17, ANKRD17, B3GLCT, C12orf42, CORO2B,
AVPI1, DLL1, AQP6, DDIT3, DENND2C, ADAMTS5, CAGE1, CACNG7, B2M, BBOX1, STUM, AP1AR, B3GALNT2, CCDC144CP, CNN3, COMTD1, ARHGAP42, CACNA1H, DAZAP2, BMPR1A, METTL26, BACC1, AHDC1, CHRNA1, DDX19B,
DEF6, ATP8B2, CA12, ARMC1, ATP12A, BHLHE41, BCL11B, NOCT, SLIRP-OT1, AQP7, CPNE3, COPS2, ATP11B, APLP2, CEACAM3, CASK, C8orf82, ADAM33, CBX8, CCL1, ABCD2, DHRS7, COX4I1, CST9, BBS1,
ANGPTL5, CES3, BTBD6, CSRNP1, SAMTOR, CDC42BPB, ARRDC1-AS1, CEBPE, C2orf42, BUB3, CKB, BAK1, C2CD5, CAP1, B4GALT1, CAD, CHST13, ARRB2, LINC03040, ACP1, CIMIP6, ADAMTS7, CGB2, COL6A2, ATP6V1G1,
AP3S1, ANKRD18DP, ABCA15P, AMMECR1L, DDX47, ACKR3, C1QL1, CLOCK, CPEB4, B4GALT3, CDC25B, CACNA1A, FYB2, CD302, CNNM2, ASS1, CREBRF, CASKIN1, ANGPTL2, COLGALT2, DISP2, CHDH, CX3CL1, BOD1, CNOT1,
AGTRAP, CTSL, CARS2, AIF1L, CAB39L, S1PR3, CBY1, BIRC7, LINC02872, ATG16L2, ARHGAP19, ODR4, ACBD7, CDC42EP3, CFAP69, CTBP1-DT, ADGRG2, CCNDBP1, DHPS, PAX6-AS1, DAZAP1, CCDC117, BTBD19, CNRIP1, BEX5,
DCAF10, CALM1, CARS1, CCDC144A, CLUL1, ARHGEF12, CERKL, SGF29, CDIPT, CYB5A, ABCA7, AASDHPPT, BGN, DIRC3, CLCN2, ATP6V0A1, BCL2L12, CREBL2, CRELD1, CNOT8, ARRDC3, DMKN, CHPT1, CTTNBP2NL, CDK2AP1,
CAMLG, BAZ1A, CREB3, C11orf86, CCNA2, CLASP2, CDCA3, BIRC6, ATP5ME, CA2, DDX49, DEPDC1B, DNAAF1, CHD5, CREB3L2, CENPO, CALM2, ADM, DENND5B, CDH11, BKGD, CSMD2, CCT6B, REX1BD, CXorf58,
DEPDC1, DCAF17, CTHRC1, APMAP, CETN4P, C19orf12, CD8A, APBA3, CD151, ESS2, CHPF, DDX3X, ARF3, CEP95, AJUBA, ADAMTS9-AS2, ARAF, C7orf57, AACS, AFAP1L2, B3GNT5, ADAMTS2, DHRS13, CTXN1, TRIR,
DMPK, ARHGEF10L, ADSL, CACNA2D1, CDS2, VSIR, ACTR3, ACER2, CYB5B, CPLANE1, ALX4, ADSS2, AKIRIN1, COPS8, BCDIN3D, CD300LG, ADORA1, C11ORF48, DEDD2, CPT2, BCAT1, C5orf34, ARPC3, ATP5MC2, ANGPTL4,
CCDC18, CSRNP2, CCDC40, C20orf96, COL1A2, ATP8B3, CCNK, COQ8B, XTBD1, C1orf21, DMRTA1, COL21A1, CRTC1, AKTIP, ACSL3, CCDC14, CFAP73, CA13, ALYREF, COL5A2, C17orf58, DAB1, C3orf36, AJAP1, ANXA6,
ACP3, BTBD18, CCDC184, ALKBH8, ACHE, C19orf25, ABTB3, C16orf95, ARPC5, DNAJB14, ALDH3B1, ANKIB1, BAMBI, BHMT, ALDH1B1, CTSA, C8G, CENPF, ACTR3C, POU2AF3, ARL8B, C2orf76, CD80, DOCK8-AS1, CCDC90B,
DDX10, BDNF, BMAL1, AARSD1, CHCHD10, BLOC1S3, CCDC80, C15orf40, AIMP2, CCNL2, PKD1L1-AS1, CLTC, CALB2, CNNM3, DEDD, ANP32E, ACOX1, IL40, CA11, CRKL, CYBRD1, QNG1, CCDC148, CLU, CCDC87,
ATP6V1C1, CSF3, ANLN, DDX11, CCDC12, CORO2A, CCDC121, LINC02913, DDB2, COX5B, C15orf61, ADAMTS14, CDC42BPA, ACOT2, CRBN, CDKN2D, ADCY1, ATP1B1, CCDC50, ABCA3, ADCK2, CLEC11A, ART4, CRYBA1, CKAP4,
ANXA2, BSCL2, AURKAIP1, AQP3, ANKRD16, CPSF1, CAST, BECN1, ATP10A, CMTM2, ACTR8, DCTD, CYP4V2, CDCA7L, APCDD1, CTSO, ANK2, CA5B, C3orf52, CARHSP1, CORO7-PAM16, CYB561D1, ATAD2, CPNE7, CHRND,
ABRACL, C18orf54, CCDC59, DCAF6, CHST15, CBLL1, CATIP, ADAM23, ARMC12, CENATAC, CENPN, MACIR, ARHGAP11B, ARL5C, C6orf62, CATSPER2P1, CNTFR, ODAD1, ODAD3, CEBPD, ATP2B4, CFLAR, ARTN, COQ5, CACNA1C,
CNIH1, COA3, BTG3, CSNK1G1, ATE1, ABHD1, BRPF3, CD82, CTDSPL2, CRH, DGCR6L, CCDC42, C6orf52, ARL2, CDPF1, CNNM1, CSNK2A2, TMEM121B, CCNL1, CAPRIN1, CNTNAP1, CHRNE, DNAAF3, ARFGAP2, C10orf95,
AGAP3, CSTF2, BRD3, CDC27, DALRD3, VMA22, CNOT6, CYP46A1, APOE, APBB2, DCXR, ANKRD20A3P, ATG16L1, ARSI, CASP2, DRC12, CRK, AHCYL1, ARMH4, DCDC1, DCAF15, ADIPOR2, COX15, ADAM15, ANXA5,
CDH18, ALDH1L2, CFAP90, ARMC2, CFLAR-AS1, CYP51A1, PCOTH, AP4E1, ANKRD6, CCN1, ATP11C, CPEB2, ALPK3, DKKL1, CDKN2B, ALG9, FSAF1, BICD1, CBX6, DLC1, CENPS, CRABP2, CARD8, COL4A2, ADAMTS20,
CSRP1, CRTC3, CXCL1, C5orf15, STMP1, DDX41, CXCL2, ARF5, ADRM1, CFAP77, ARMC10, ARHGAP17, CLN5, CDKL1, DACT3, CNDP2, DBNDD1, CATSPERD, CALCOCO2, COL7A1, ALKBH1, CYFIP2, ARIH2OS, D2HGDH, AMDHD1,
ALDH2, ATG4C, CERK, SPINDOC, CEACAM6, DGKI, CDC26, C1R, CCPG1, CCNC, CMTR2, COG5, DEFB121, DBIL5P, BMP2K, BRK1, CRY2, CDK14, AAK1, ANO5, CMC2, DAPK2, TMEM267, CCP110, ACOT7,
ZFTA, COTL1, BHLHA9, CHUK, CH25H, CDCA7, CCDC24, CRIP3, FAM241A, ARL2-SNX15, CAV1, ASTN2, CD2BP2, DRC2, DDX23, CUX2, ADRA1B, CYB5D1, CISH, ATP9A, ANKLE2, B3GAT2, C7orf25, CPZ, CRYM,
BBS12, CHRNB1, CSGALNACT2, ACTN1, CIZ1, CLGN, C9orf43, ABCC3, CYFIP1, BCAT2, ACTR1A, FAM120A2P, BLOC1S4, ARCN1, ALDH4A1, CARD16, CAB39, CEP104, CLEC12B, CRB2, CCDC9B, CDC42SE2, ARMCX6, COG2, DGAT1,
CDIN1, CCDC174, TRMO, AKR1C2, CEACAM1, CIART, C1QTNF1, KYAT1, CBR4, ANTXR1, BLOC1S5-TXNDC5, CMKLR1, ADAP1, CDX1, AARS2, CTU1, DLX3, DMXL2, ABI1, C12orf57, C12orf75, DDIT4L, CLDND2, ARAP1, APOBEC3G,
ANXA2R, AP3B1, AKAP1, APPL2, C8orf76, CDKN2C, ARHGEF17, COL14A1, ASL, CEP126, CCZ1, BDKRB2, AGO1, CDKL4, ALG13, ACTA2, LINC02870, DKC1, CYP2U1, ASAP3, CENPA, CCNB2, CARINH, DESI1, ABHD12,
AMACR, CFAP161, C11orf24, CDYL2, ATPAF2, APPL1, CXXC5, CFAP418, CASD1, ARHGAP21, NKAPD1, CIB2, DNAH3, ATP6V1F, ARFRP1, AGA, CASP3, C3orf18, DCTPP1, COL6A1, ANKHD1-EIF4EBP3, CNTNAP4, DHX9, ATP6V0C, GSDME,
ATOX1, C5AR1, ANKRD20A2P, ADAM22, AEBP1, CRLS1, CYP11A1, CREBZF, CCDC122, ARHGAP24, ACOT12, CLSPN, DNAJB2, MIR646HG, DMRT2, APOA1, PIERCE1, ACOT4, CSF1R, ATN1, ATXN3, ATP8A1, ATF4, CAPG, VPS50,
DESI2, CLDN11, CNOT11, CTBP2, CALCB, ANKRD39, DKFZP434A062, ABCA17P, CMSS1, COPS5, CEP192, CACNA2D3, BAD
